positive regulation of protein localization to membrane
Xenopus laevis, Gene Ontology annotations

Any process that activates or increases the frequency, rate or extent of protein localization to membrane.

Identifier: GO:1905477
Synonyms: positive regulation of protein localisation in membrane; positive regulation of protein localization in membrane; up regulation of protein localisation in membrane; up regulation of protein localization in membrane; up regulation of protein localization to membrane; up-regulation of protein localisation in membrane
Parent terms: is a positive regulation of cellular process; is a positive regulation of protein localization; is a regulation of protein localization to membrane
Regulates: positively regulates protein localization to membrane
Child terms with annotated genes: positive regulation of protein localization to plasma membrane (2)
Aspect: biological process
Evidence codes: IEA electronic annotation

Genes annotated directly (2):
- pkp1.S (plakophilin 1 S homeolog): acts upstream of or within, IEA
- pkp1.L (plakophilin 1 L homeolog): acts upstream of or within, IEA

Further genes annotated to more specific terms (2):
cnst.L, cnst.S
